# DLX6 (distal-less homeobox 6)

Organism: Homo sapiens
Source: ChEA3 tissue library, adipose
Content: genes co-expressed with the factor in samples of this tissue

Co-expressed genes (300):
CACNG2, PRLHR, EPPK1, SLC17A8, CAMK2B, PPARA, KCNJ2, IL5RA, PCDHA5, LIPH, RP11-503N18.5, RALYL, RP11-617J18.1, TRIM41, KPNB1, ONECUT2, AMER3, GCNT4, CYP1A2, ARID3A, OCLN, PAX1, AC073055.2, RUNX3, EEF1A1P14,
PLCE1, CTSLP2, ADH6, ANKS1B, SYT14, TMPRSS3, RP5-994D16.11, FAM110B, ASB15, SKIDA1, AHDC1, HEPACAM, MOGAT3, KSR2, RTEL1P1, NPAS3, CPEB1, AIPL1, PRRG3, ZNF570, RP11-229P13.2, RP11-480O10.2, TFAP2C, EYA1, GAD2,
AL513523.1, AL513523.2, NINL, SLC3A1, GABBR2, GPR22, OSBPL6, RP11-350G24.2, LRRC4C, KICS2, CTD-2369P2.10, CCNI2, TOX4, PDGFA, XKR6, STX1B, NPFFR1, RND2, RP11-334E6.2, MIXL1, APOBEC3D, CCDC144CP, ZDHHC2, CA13, SLC35F1,
TBX5, TLR10, FANK1, CNGB1, MED12L, AMMECR1, RP11-93O17.2, KIAA1210, RPS2P45, CDH7, BMPR1AP1, COMMD4, LRRC69, RP11-473P24.2, TEX21P, CREG2, H4C15, PITX1, CELF4, GINS4, SLC38A11, CNR2, YWHAQP5, RIPPLY3, PCNX2,
SYT5, ZNF100, HMGN1P14, CEP41, AC000367.1, RAD52, HINFP, USP49, RAB12, LLNLF-187D8.1, DNMT3A, CDKAL1, SHOX, RP11-628J14.1, FAM234B, PDZD7, NUDT6, RPS3AP46, GJD2, GRM3, PAK3, MPZL3, PCDHB9, MARVELD3, KXD1,
CES3, SRCIN1, CNKSR2, ACSL6, SPATA17, CYP4F3, WDR31, TBR1, ZNF578, UBTFL9, TVP23A, PAX5, SIM2, ZNF678, SLITRK5, ERCC4, SRSF6, RP4-569D19.5, MEMO1, GPR35, EGLN3, ZNF527, COA6, RAD51C, RP11-583F2.1,
KAT7, AC073065.3, BMPR1B, CSMD1, TNFRSF13C, FGD1, SPATA4, PXMP4, ANK3, ZNF284, ZNF66, NT5DC3, BTBD7P1, PCDHB1, PRRT2, HAUS5, ZNF414, GPR85, SNX27, P2RX4, RIC3, ATP1B2, MS4A10, PDE6B, CHST5,
B3GNT7, GNAZ, HNF1B, CENPQ, PAX6, SENP2, AFMID, ZNF70, SDC3, KBTBD7, SLC41A2, KAT8, RP11-43P5.1, TNFSF13B, SLC15A1, CD47, TIAL1, FOXL2NB, AC091493.1, NEUROD2, AP000925.2, C16orf54, SLC14A1, RP11-113I24.1, ST7L,
GDPGP1, MYO9A, MYOG, GAREM1, U2AF1L4, SYT12, ZNF268, PIGX, CPNE5, NCALD, STRIP2, NMD3, CDC42SE1, FGF18, LDB3, CHIC2, WDR43, BCDIN3D, CARMIL1, FAM110D, PLEKHA3, CTD-2062F14.2, ERVMER34-1, FAM76A, REX1BD,
BIRC5, RHD, ABHD18, ACVR2A, PARD6B, NRXN3, PCDHGA10, CD226, FBXL17, RAP2C, NTNG1, GRIN2A, MRPS23, ZNF836, SUZ12P1, RPGRIP1, PCSK6, TRIM72, ANO5, SHISA2, CELF5, ZNF286B, KLLN, KCNMB4, MTTP,
MIR1915HG, METTL9, PIAS2, ZNF688, TRIM59, ZNF280B, HS3ST2, PTS, PGBD4, GPR135, PIGR, FBXO48, PTGIR, RUNDC1, RSRC1, GBP1P1, RBM23, HDAC9, KCNJ5, SCYL3, KLHL7, ALG14, COG7, ELAVL3, RP11-38O23.4,
CFAP157, KCNJ3, REEP1, WNT3, ZNF320, WDR36, DNASE1, SLC35E2A, B3GAT2, USP28, TGIF2, DCLRE1C, TMEM144, INTS6, Z97634.3, APBA1, PPM1N, CYCSP35, ZNF652, MMS22L, ZNG1E, SCN3B, MIMS1, ZBTB20, SRGAP1
